# PMC6428271-pone.0213813.s007.xlsx-LPS Significant GOs-ensembl IRF6

Organism: Homo sapiens
Source: Enrichr library Rummagene transcription factors
Set type: gene sets mined from supplementary tables of open-access papers
Resource: https://rummagene.com/

Genes (99):
PRDX6, MIF, HSPA5, TAGLN2, H2AC8, RPL36, SNRPE, VCP, TXN, RPL6, RPL5, HMGA1, TPI1, ENO1, TUBA1B, SLC25A5, EIF4A1, PGD, RPS3A, PGAM1, H2BC13, S100A4, CORO1A, HNRNPK, RPL34,
PGAM4, GAPDH, RPL13A, PCBP1, HSP90AA1, HSP90AA4P, CALR, TALDO1, MSN, HSPE1, H1-4, ACTC1, TUBB, ANXA2, A2M, PKM, TKT, NUCLEOLIN, ALDOA, CCT8, RPL4, RPS26P11, HSPA9, SYNCRIP, FAH,
TUBB4B, RPS28, AHSG, PSMD3, SNRPD3, HSP90B2P, ALDOC, SUB1, TF, HMGB1, CAPG, RPL27, CCT6A, STMN1, MTPN, PDIA6, HSPB1, ACTN4, CCT7, HSPD1, SRM, H1-2, TUBA4A, GSTO1, ANXA2P2,
S100A11, RPS26, YWHAE, MDH2, CLIC1, CAP1, P4HB, RPL14, CACYBP, CAPZA1, HAT1, PPIB, TMSB4X, ANXA6, SETSIP, H2AC4, NACA, USP35, HSP90B1, RPL28, APOA1, SET, ATP5F1B, RPL23

Study: PMC6428271
